METAP1 (Homo sapiens): relations recorded in MSigDB transcription factor motif sets

METAP1 has its expression controlled by ESRRA; JUN; NR3C1; PAX2.